microRNA set: regulation of signaling
Species: Homo sapiens
Database: miEAA, miRPathDB GO Biological process mature

microRNAs (98):
- hsa-miR-218-5p
- hsa-miR-1-3p
- hsa-miR-451a
- hsa-miR-19a-3p
- hsa-miR-22-3p
- hsa-miR-101-3p
- hsa-miR-107
- hsa-miR-199a-5p
- hsa-miR-15a-5p
- hsa-miR-96-5p
- hsa-miR-200a-3p
- hsa-miR-708-5p
- hsa-miR-503-5p
- hsa-miR-20b-5p
- hsa-miR-140-5p
- hsa-miR-29b-3p
- hsa-miR-205-5p
- hsa-miR-29c-3p
- hsa-miR-124-3p
- hsa-miR-195-5p
- hsa-miR-214-3p
- hsa-miR-494-3p
- hsa-miR-181a-5p
- hsa-miR-126-3p
- hsa-miR-93-5p
- hsa-miR-130a-3p
- hsa-miR-125a-5p
- hsa-miR-146a-5p
- hsa-miR-145-5p
- hsa-miR-153-3p
- hsa-miR-379-3p
- hsa-miR-95-5p
- hsa-miR-625-3p
- hsa-miR-148a-3p
- hsa-miR-223-3p
- hsa-miR-519a-3p
- hsa-miR-182-5p
- hsa-miR-4678
- hsa-miR-133b
- hsa-miR-519c-3p
- hsa-miR-19b-3p
- hsa-miR-125b-5p
- hsa-miR-125b-1-3p
- hsa-miR-624-3p
- hsa-miR-27b-3p
- hsa-miR-212-3p
- hsa-miR-132-3p
- hsa-miR-34a-5p
- hsa-miR-194-5p
- hsa-miR-138-5p
- hsa-miR-663a
- hsa-miR-34c-5p
- hsa-miR-448
- hsa-miR-429
- hsa-miR-6755-5p
- hsa-miR-203a-3p
- hsa-miR-29a-3p
- hsa-miR-103a-3p
- hsa-miR-187-3p
- hsa-miR-128-3p
- hsa-miR-130b-3p
- hsa-miR-17-5p
- hsa-miR-27a-3p
- hsa-miR-1277-3p
- hsa-miR-204-5p
- hsa-miR-744-5p
- hsa-miR-106a-5p
- hsa-miR-135a-5p
- hsa-miR-339-3p
- hsa-miR-488-5p
- hsa-miR-141-3p
- hsa-miR-155-5p
- hsa-miR-376c-3p
- hsa-miR-9-5p
- hsa-miR-30e-3p
- hsa-miR-185-5p
- hsa-miR-26a-5p
- hsa-miR-21-5p
- hsa-miR-20a-5p
- hsa-miR-765
- hsa-miR-190a-3p
- hsa-miR-200b-3p
- hsa-miR-30a-3p
- hsa-miR-497-5p
- hsa-miR-33a-5p
- hsa-miR-221-3p
- hsa-miR-15b-5p
- hsa-miR-410-3p
- hsa-miR-424-5p
- hsa-miR-9-3p
- hsa-miR-3191-5p
- hsa-miR-206
- hsa-miR-133a-3p
- hsa-miR-378a-3p
- hsa-miR-6774-5p
- hsa-miR-200c-3p
- hsa-miR-6838-5p
- hsa-miR-1181
